GO term: negative regulation of myeloid progenitor cell differentiation
Species: Rattus norvegicus
Database: Gene Ontology annotations
Description: Any process that stops, prevents or reduces the frequency, rate or extent of myeloid progenitor cell differentiation.
Identifier: GO:1905454
Synonyms: down regulation of myeloid progenitor cell differentiation; down-regulation of myeloid progenitor cell differentiation; downregulation of myeloid progenitor cell differentiation
Parent terms: is a negative regulation of hematopoietic progenitor cell differentiation; is a regulation of myeloid progenitor cell differentiation
Regulates: negatively regulates myeloid progenitor cell differentiation
Aspect: biological process
Evidence codes: ISO sequence orthology

Genes annotated directly (1):
- Dpf2 (double PHD fingers 2): involved in, ISO
